# branched-chain-amino-acid:2-oxoglutarate transaminase activity

Organism: Candida dubliniensis CD36
Source: Gene Ontology annotations
Aspect: molecular function
Evidence codes: IEA electronic annotation

Catalysis of the reaction: a branched-chain amino acid (L-leucine, L-isoleucine and L-valine) + 2-oxoglutarate = L-glutamate + a 2-oxocarboxylate derived from the branched-chain amino acid.

Genes annotated directly (1):
- BAT22 (Bat22p): enables, IEA

Further genes annotated to more specific terms (1):
- BAT21 (branched-chain-amino-acid transaminase)

Identifier: GO:0004084
Synonyms: branched-chain amino acid aminotransferase activity; branched-chain-amino-acid transaminase activity
Parent terms: is a amino acid transaminase activity
Child terms with annotated genes: L-leucine:2-oxoglutarate transaminase activity (1); L-valine:2-oxoglutarate transaminase activity (1); L-isoleucine:2-oxoglutarate transaminase activity (1)
